kinase binding (GO:0019900)
Caenorhabditis elegans, WormEnrichr library GO Molecular Function GeneRIF Predicted zscore

Set type: genes predicted for the term from their co-expression with genes already linked to it

Genes (200):
ZK524.4, ptp-3, qui-1, puf-10, Y50D7A.8, eat-6, C10G11.6, itsn-1, vab-1, mex-1, wip-1, npp-9, fmil-1, pygl-1, npp-14, amt-3, chc-1, scav-2, clh-2, zyg-11, lst-6, pde-3, pup-2, lst-4, let-711,
pqn-20, F13B12.6, T05H10.1, skn-1, slmp-1, tag-180, akap-1, osta-3, gpb-1, lin-59, cdc-48.1, Y54G2A.26, dhhc-8, egg-6, pghm-1, C03H5.6, kcnl-1, rbc-2, zfp-1, larp-1, lip-1, mrck-1, F45F2.10, ric-7, M01B12.4,
rabx-5, T04C9.1, dkf-2, maco-1, sumv-1, lat-1, lin-41, mtm-6, frm-8, mgl-3, R04E5.8, nrx-1, fnip-2, plx-1, cept-2, ing-3, rimb-1, npp-7, M106.2, mask-1, mtm-10, cab-1, bath-40, gldi-3, ima-3,
T19B4.5, sipa-1, sel-5, unc-80, gei-17, pde-2, max-2, mex-5, slfl-5, F56C9.10, gldi-2, grk-1, atf-7, tex-2, fzr-1, unc-16, ilcr-1, lin-45, prhg-1, C01F1.6, pdzd-8, ncx-4, nhl-2, dock-11, pod-1,
hda-4, cnk-1, nhr-66, sup-17, daf-5, rbf-1, inpp-4B, pis-1, egl-2, dyn-1, gls-1, pll-1, tsg-101, rgs-6, ptc-1, aex-3, hpo-11, glc-3, Y49G5B.1, Y41D4B.4, nte-1, egl-4, hrde-1, mrp-7, B0511.12,
M04F3.5, ida-1, tyra-3, pitr-1, ckr-2, kin-4, sel-8, cha-1, Y56A3A.16, mrp-4, cyld-1, trk-1, oma-2, lin-23, ret-1, D1044.6, nrsn-1, puf-3, gar-2, Y59A8B.21, cah-6, dop-5, T11G6.5, ikke-1, gla-3,
ced-3, num-1, lin-36, unc-26, bris-1, T28B11.1, dab-1, K10C3.4, tsct-2, pkc-1, unc-10, sqv-5, rml-1, cpg-1, larp-5, gld-4, mfsd-6, ZK688.5, puf-5, pcf-11, F28C1.3, T28D6.5, nhr-71, dgk-5, trp-2,
unc-79, ubxn-3, plst-1, efr-3, unc-34, tbc-8, pipp-4P, acs-13, unc-11, unc-2, rskn-1, Y55B1AR.2, sax-7, dagl-2, ehs-1, Y41E3.7, dgk-4, F53C11.5, cbd-1, cgh-1, frpr-19, uba-1, F41H10.3, jip-1, ppm-1.A
